Organism: Gallus gallus
Source: Gene Ontology annotations
Aspect: molecular function
Evidence codes: IEA electronic annotation

Genes annotated directly: enables, IEA (4):
- KDM1A (lysine demethylase 1A)
- KDM4A (lysine demethylase 4A)
- KDM4B (lysine demethylase 4B)
- KDM4C (lysine demethylase 4C)

GO term: histone H3K9me2/H3K9me3 demethylase activity
Catalysis of the removal of a methyl group from a tri or a dimethyl-lysine residue at position 9 of the histone H3 protein. This is a dioxygenase reaction that is dependent on Fe(II) and 2-oxoglutarate.
Identifier: GO:0140684
Synonyms: histone H3-tri/dimethyl-lysine-9 demethylase activity
Parent terms: is a 2-oxoglutarate-dependent dioxygenase activity; is a histone H3K9 demethylase activity
